Organism: Macaca mulatta
Source: Gene Ontology annotations
Aspect: biological process
Evidence codes: IBA biological aspect of ancestor; IEA electronic annotation

Genes annotated directly (1):
- DCTPP1: involved in, IBA; IEA

GO term: dCTP catabolic process
The chemical reactions and pathways resulting in the breakdown of dCTP, deoxycytidine triphosphate.
Identifier: GO:0006253
Synonyms: dCTP breakdown; dCTP catabolism; dCTP degradation
Parent terms: is a deoxyribonucleoside triphosphate catabolic process; is a pyrimidine deoxyribonucleoside triphosphate catabolic process; is a pyrimidine deoxyribonucleotide catabolic process; is a dCTP metabolic process
